Organism: Mus musculus
Source: MSigDB 2026.2.Mm, Mammalian Phenotype Ontology

Members (9):
Disp1 Rtel1 Mesp2 Prdm1 Pax3 Aph1a Wdr19 Dmrt2 Dll3

Gene list: MP_ABNORMAL_DERMOMYOTOME_DEVELOPMENT
any structural anomaly of the portion of the embryonic somite that remains after migration of the sclerotomic tissue
Exact source: MP:0004206
